# Hearing Loss, Cisplatin-Induced

Organism: Homo sapiens
Source: Rat Genome Database disease ontology annotations
Evidence codes: ISO sequence orthology

Hearing loss due to the toxic effects of the anti-cancer drug cisplatin upon the auditory hair cells of the cochlea.

Genes annotated directly (4):
- CAMK2B (calcium/calmodulin dependent protein kinase II beta): treatment, ISO PMID:23558232
- CAMK2A (calcium/calmodulin dependent protein kinase II alpha): treatment, ISO PMID:23558232
- GSK3B (glycogen synthase kinase 3 beta): treatment, ISO PMID:19666099
- CAT (catalase): ISO PMID:10220857

Identifier: DOID:9004673
Synonyms: CIHL; cisplatin-induced ototoxicity
Parent terms: is a drug-induced hearing loss; is a sensorineural hearing loss
